Relations of Homo sapiens KIAA0319 in curated interaction databases, through Pathway Commons

KIAA0319 interacts with APP (IntAct/BioGRID) [PMID 26960425]; FEM1B (IntAct/BioGRID/HPRD) [PMID 12421765]; MYC (IntAct) [PMID 21150319]; SH2B1 (IntAct/BioGRID/HPRD) [PMID 12421765].